Organism: Homo sapiens
Source: miEAA, miRTarBase mature

microRNAs (1):
- hsa-miR-124-3p

microRNA set: THOC6
